# nucleophagy

Organism: Gallus gallus
Source: Gene Ontology annotations
Aspect: biological process
Evidence codes: IBA biological aspect of ancestor

A form of autophagy, by which damaged or non-essential parts of the nucleus, or even an entire nucleus is degraded.

Genes annotated directly (3):
- ATG3 (autophagy related 3): involved in, IBA
- WDR45B (WD repeat domain 45B): involved in, IBA
- WIPI2 (WD repeat domain, phosphoinositide interacting 2): involved in, IBA

Further genes annotated to more specific terms (12):
ATG2A, ATG4A, ATG4B, ATG4C, ATG7, ATG9A, LOC107055991, RB1CC1, SNX7, ULK1, ULK2, ULK3

Identifier: GO:0044804
Synonyms: autophagy of nucleus
Parent terms: is a macroautophagy
Child terms with annotated genes: piecemeal microautophagy of the nucleus (12)
